GO term: 3'-phosphoadenosine 5'-phosphosulfate transmembrane transporter activity
Species: Bos taurus
Database: Gene Ontology annotations
Description: Enables the transfer of 3'-phosphoadenosine 5'-phosphosulfate, a naturally occurring mixed anhydride synthesized from adenosine 5'-phosphosulfate, from one side of a membrane to the other.
Identifier: GO:0046964
Synonyms: 3'-phosphoadenosine 5'-phosphosulphate transporter activity; adenosine 3'-phosphate 5'-phosphosulfate transmembrane transporter activity; PAPS transporter activity
Parent terms: is a adenine nucleotide transmembrane transporter activity; is a purine ribonucleotide transmembrane transporter activity; is a sulfur compound transmembrane transporter activity
Aspect: molecular function
Evidence codes: IEA electronic annotation

Genes annotated directly (1):
- SLC35B3 (solute carrier family 35 member B3): enables, IEA
